ATR signaling pathway
Rattus norvegicus, NCI-Nature Pathway Interaction Database, Enrichment Map gene sets

Note: members projected from human orthologs

Genes (37):
Mdm2 Rfc4 Rfc5 Smarcal1 Btrc Chek1 Rad51 Hus1 Nbn Cdc6 Topbp1 Ccna2 Ppp2r1a Mcm7 Timeless Clspn Atr Ppp2r2b Rad1 Mcm2 Cdk2 Fbxw11 Cdc25c Cdc25a Ywhab
Ppp2ca Rfc3 Rpa2 Brca2 Tipin Ywhaz Plk1 Cep164 Rfc2 Fancd2 Rad17 Atrip
